Ciliated Cell Trachea Mouse
Mus musculus, Enrichr library CellMarker 2024

Set type: marker genes of a cell type
Resource: http://bio-bigdata.hrbmu.edu.cn/CellMarker/

Genes (642):
Dse Ampd1 Cfap57 CGB3 Fsd1l Ppp1r36 Lclat1 Mapre3 Wdr54 Zc2hc1c Sntn Armc2 Rpgrip1l Dnai2 Tsnaxip1 Rnf214 Spsb1 Casp6 Kcnmb1 Cdh26 Lgals3bp Fam167a Tekt4 Cfap300 Cdkl2
Ccdc60 Bltp3b Snapin Rsph10b Mycbp Sco2 Csrp2 Hsp90aa1 Sccpdh Sftpc Ift81 Mxi1 Psmd9 Cfap298 Cib1 Dcdc2a Dzip1 Hltf Drc8 Ehhadh Zfand4 Plet1 Dync2i2 Tppp3 Ifi35
Nipsnap2 Ccdc17 Dcdc2b Myl4 Kcnmb2 Ttc29 Dnajb2 Sh3bp5 Cds1 Dnah1 Ptges3 Spata6 Cep120 Bcas1 Srsf10 Dnajb13 Kif27 Fam227a Cep290 Stmnd1 B9d1 Cep126 Dnal1 Pxk Fbxo36
Spag6 Yeats2 Me2 Kifap3 Zmynd10 Smim5 Pttg1 Fbxw9 Vwa3a Cd177 Fhl1 Rfk Cd82 Lbh Pibf1 Cald1 Vapa Fank1 Fbxl2 Tbc1d32 Cep63 Mrps17 Ifitm1 Dync2li1 Prkar2b
Cfap157 Kif21a Unc79 Capsl Drc10 Ebpl Jag1 Ccdc33 Nme9 Lsm14b Tm4sf1 Slc25a17 Slc7a7 Ccdc39 Dnai1 Tulp3 Iqck Ogg1 Mns1 Dnaaf1 Cfap58 Odc1 Med31 Rgs3 Spef1
Fam161a Slc20a1 Crnn Lrrc10b Tctn1 Hoatz Pacrg Dalrd3 Poc5 Lrrc71 Ift54 Ttll9 Spaca9 Ak8 Grhl2 Psmc3ip Gipc2 Slc35e3 Mtmr12 Cfap65 St3gal6 Jam3 Ccdc92 Mlf1 Galnt18
Styxl1 Cfap52 Basp1 Dtna Ulk4 Tes Slf1 Ankrd44 Prr29 Lrrc46 Calm1 Dnah10 Slc35g3 Arl6 Paip2 Ift22 Cfap97d2 Swt1 Ccdc30 Tuba1b Bbof1 Spata6l Tsga10 Pus10 Spag1
Nol3 Mfsd1 Fam161b Arhgef38 Aldh1a1 Ppp1r14c Tmem107 Nudt4 Cabcoco1 Washc3 Dnaaf11 Glipr1 Cdpf1 Morn5 Ift80 Rhobtb1 Drc7 Slc24a4 Fhad1 Efcab12 Ezr Nphp4 Dnah5 Aig1 Meig1
Col8a2 Timp4 Tbcel Clic6 Ldlrad1 Arhgap18 Smad5 Ruvbl1 Dnali1 Ift43 Elof1 Nek11 Zmynd12 Tubb4b Lrrc34 Calml4 Ccdc180 Chchd10 Tekt1 Usp18 Ntaq1 Trib2 Ift74 Fam131a Iftap
Prepl Cdc14a Suclg1 Chchd6 Ruvbl2 Drc11 Lratd2 Eno4 Cfap410 Rsph1 Rfc2 Chpt1 Gsn Ppp1r12b Dusp14 Trim37 Pkig Metrn Iqcg Slain2 Ift57 Ift46 Ift38 Cbx6 Ropn1l
Ift27 Acox2 Odf1 Cnp Etnk1 Swi5 Iqub Ddo Gtf2b Ulk2 Ech1 Arl13b Odad1 Mak Odf2l Cxcl17 Rsph14 Dzank1 Stim2 Hipk1 Plscr1 Lztfl1 Naga Armh1 Ucp2
Stk36 Ccdc24 Slc23a2 Nat9 C2cd2 Gns Coq8b Togaram1 Ids Rps6ka2 Crip2 Ablim3 Tcea3 Nek5 Acot13 Rabgap1l Bnip3 Pofut2 Rnf128 Lrrc36 Smco4 Bbs5 Agbl5 Ift88 Cfap53
Lrrc45 Cfap221 Grb14 Dync2h1 Dnah6 Lpgat1 Tbc1d19 Eif2b2 Dnaaf4 Fanca Cntln Cfap77 Hsph1 Spag16 Rsph4a Tent4a Myo1d Oscp1 Etfbkmt Map9 Ccdc13 Prxl2a Gys1 Spag17 Cyb561
Fam47e Morn1 Mbd1 Zc2hc1a Cfap91 Fbxo32 Kif6 Tmem260 Tbata Mok Elmod1 Agbl2 Bphl Lrrc51 Kndc1 Tex26 Cfap20 Stk33 Klk11 Dynlt2b Dcbld2 Efcab10 Odad3 Clxn Arap1
Dnaaf9 Serpina9 Lca5 Xylb Mdm2 Pcp4l1 Dnaaf5 C2cd3 Armc3 Fas Cep164 Ripor2 Hydin Prdx5 Adgb Ppp6r1 Syt5 Nek7 Cfap100 Lrrc49 Dyrk3 Ak7 Drc5 Ttc8 Cry2
Spop Deup1 Ccp110 Eef2kmt Fam216b Tacc2 Cdhr4 Erich2 Ttc21a Dnaaf3 Ubxn11 Pltp Tomm7 Fhl2 Gga1 Dnaaf2 Cspp1 Plk5 Tmem67 Cfap44 Lrrc8b Pih1d2 Ccdc78 Ncs1 Tgfbr2
Nme5 Cibar2 Ttc16 Hipk3 Npnt Dydc2 Tcp11 Dnah9 Cfap61 Plekhb1 Ift52 Fam43a Dnah2 Trmt1l Dnajc15 Intu Slc24a3 Catip Srcin1 Trim33 Spa17 Galnt6 Hdgfl2 Kiz Mipep
Riiad1 Dusp18 Nphp3 Rpgr Sec14l3 Gramd2a Cfap299 Dynlrb2 Ttc12 Smyd3 Fth1 Lrrc74b Rsph9 Myb Stip1 Ppil6 Lrwd1 Cep162 Kif26b Acsl3 Kremen1 Dnaja4 Tgfbr3 Cfap45 Sdccag8
Cfap251 Spef2 Ssbp4 Mdh1b Pex2 Naaa Erich3 Paxip1 Fam216a Togaram2 Rab28 Crocc2 Drc2 Tuba1a Cfap210 Slc1a4 Cfap54 Dmkn Smtnl2 Umad1 Dnai3 Aldh3b1 Slc2a12 Ccdc40 Wnt11
Tmem212 Nphp1 Spice1 Eps8l1 Shank2 Agr3 Efhc1 Spata24 Bmp2k Ccdc138 Kif19a Ctsk Bbs1 Rab36 Spata7 Rab23 Odad2 Morn3 Cfap126 Tmem231 Ak9 Arhgef18 Fam13a Chek2 Oaz2
Bok Ttc39a Antxr2 Dnai7 Itpka Rtp3 Katnb1 Ift122 Dynlt4 Cfap46 Itgal Diras2 Ccdc74a Gpr155 Fhit Ccdc181 Akna Dnah11 Adam8 Mapk15 Ccdc146 Kcnk12 Cfap43 Ift172 Gosr2
Nhlrc4 Fip1l1 Cep83 Plin5 Dync2i1 Pnp Daw1 Sptlc3 Foxj1 Retreg1 Kif9 Bbs7 Cetn2 Acot1 Spata18 Hspa4l Ankrd42 Cdhr3 Itln1 Ctxn1 Wdr90 Cfap206 Mab21l4 Fndc5 Ppp1r16a
Osbpl3 Scn3b Spag8 Prpf40b Txnip Phtf1 Drc4 Ccdc121 Sys1 Dnah12 B4galt4 Fam81a Ccdc157 Mxra8 Atp2a2 Ttbk2 Myo5b Slc16a3 Dnaaf10 Nudc Ahsa1 Aoc1 Bbox1 Rfx3 Eml2
Bicc1 Galnt3 Rfx2 Ubxn10 Cfap119 Ccdc191 Lrrc23 Get1 Tmem216 Mycbpap Hdc Cyp2s1 Dnai4 Wdr19 Lmln Sri Ccdc81 Tnip1 Mcee B3galt2 Ankrd66 Ppargc1a Dzip1l Akap9 Hspa2
Ddr1 Fam151b Cfap36 Osbpl6 Cfap70 Saxo6 Cdkl4 Tmem232 Cfap418 Bltp3a Saxo2 Enkur Synj1 Arhgdig Lrguk Cfap69 Fam149a Camk4 Fhdc1 Sirt3 Akap14 Dynll1 Pcnx4 Wdr35 Akip1
Syne1 Pcnt Macir Ccno Cmbl Cfap161 Cracdl Mst1 Dlec1 Flt3l Dnal4 Enkd1 Eml1 Gtsf1l Vpreb3 Dnajc16 Prr14l
